Gene set: mitochondrial RNA 3'-end processing
Species: Homo sapiens
Database: Harmonizome dataset GO Biological Process Annotations 2025
Description: Any process involved in forming the mature 3' end of an RNA molecule transcribed from a mitochondrial genome; occurs in the mitochondrion. (Gene Ontology, GO_0000965)
Link: http://amigo.geneontology.org/amigo/term/GO:0000965
Set type: biological process
Association: gene-biological process associations from curated gene annotations
Measurement: association by literature curation

Genes (7):
ELAC2, HSD17B10, MTPAP, PNPT1, SUPV3L1, TRMT10C, TRNT1
